Organism: Drosophila melanogaster
Source: FlyBase metabolic pathways

Members (12):
Cht9 Cht10 Cht5 Cht6 Cht8 Cht11 Cht2 Hexo2 Cht12 Hexo1 Cht4 Cht7

Pathway: Chitin catabolism (CHITCA)
Identifier: FBgg0002046
Parent terms: subgroup of Carbohydrate metabolism (CARMET)
